Organism: Homo sapiens
Source: Gene Ontology annotations
Aspect: biological process
Evidence codes: IBA biological aspect of ancestor; IDA direct assay; IEA electronic annotation; IMP mutant phenotype; ISS sequence or structural similarity; NAS non-traceable author statement

Genes annotated directly (25):
- ANKRD31 (ankyrin repeat domain 31): involved in, ISS
- C14orf39 (chromosome 14 open reading frame 39): involved in, IMP PMID:33508233; ISS; IBA; IEA
- C1orf146 (chromosome 1 open reading frame 146): involved in, NAS PMID:30746471
- DMC1 (DNA meiotic recombinase 1): involved in, IDA PMID:15164066; IEA
- FANCD2 (FA complementation group D2): involved in, IBA
- KASH5 (KASH domain containing 5): involved in, IBA
- M1AP (meiosis 1 associated protein): involved in, NAS PMID:30746471
- MEI4 (meiotic double-stranded break formation protein 4): involved in, ISS; IBA
- MND1 (meiotic nuclear divisions 1): involved in, IDA PMID:16407260
- PRDM9 (PR/SET domain 9): involved in, ISS
- PSMC3IP (PSMC3 interacting protein): involved in, IDA PMID:16407260; IBA
- RNF212 (ring finger protein 212): involved in, IBA
- SHOC1 (shortage in chiasmata 1): involved in, NAS PMID:30746471
- SPATA22 (spermatogenesis associated 22): involved in, IEA
- SPIDR (scaffold protein involved in DNA repair): involved in, IEA
- SYCE1 (synaptonemal complex central element protein 1): involved in, NAS PMID:27142324
- SYCE2 (synaptonemal complex central element protein 2): involved in, NAS PMID:27142324
- SYCE3 (synaptonemal complex central element protein 3): involved in, NAS PMID:27142324
- SYCP1 (synaptonemal complex protein 1): involved in, NAS PMID:27142324; ISS; IEA
- SYCP2 (synaptonemal complex protein 2): involved in, NAS PMID:27142324
- SYCP3 (synaptonemal complex protein 3): involved in, NAS PMID:27142324
- TEX11 (testis expressed 11): involved in, NAS PMID:30746471
- TEX12 (testis expressed 12): involved in, NAS PMID:27142324
- TEX15 (testis expressed 15, meiosis and synapsis associated): involved in, IEA
- ZCWPW1 (zinc finger CW-type and PWWP domain containing 1): acts upstream of or within, ISS (occurs in spermatocyte; happens during meiotic prophase I) | involved in, ISS

Genes annotated directly: involved in, ISS; IBA; IEA (5):
IHO1, RNF212B, TERB1, MAJIN, TERB2

Genes annotated directly: involved in, ISS; IEA (4):
- FBXO47 (F-box protein 47)
- SIRT7 (sirtuin 7)
- SKP1 (S-phase kinase associated protein 1)
- MEIOB (meiosis specific with OB-fold)

Complexes and other annotated entities (4):
- Synaptonemal complex: involved in, NAS PMID:27142324
- HOP2-MND1 recombination assembly factor complex: involved in, IDA PMID:16407260
- M1AP-SHOC1-SPO16-TEX11, male-linked meiotic recombination facilitating complex: involved in, NAS PMID:30746471
- SHOC1-SPO16-TEX11, meiotic recombination facilitating complex: involved in, NAS PMID:30746471

Further genes annotated to more specific terms (10):
- MEIOC (meiosis specific with coiled-coil domain)
- HORMAD1 (HORMA domain containing 1)
- BAG6 (BAG cochaperone 6)
- P3H4 (prolyl 3-hydroxylase family member 4 (inactive))
- HORMAD2 (HORMA domain containing 2)
- TRIP13 (thyroid hormone receptor interactor 13)
- STAG3 (STAG3 cohesin complex component)
- SYCE1L (synaptonemal complex central element protein 1 like)
- MSH5 (mutS homolog 5)
- CCNB1IP1 (cyclin B1 interacting protein 1)

GO term: homologous chromosome pairing at meiosis
The meiotic cell cycle process where side by side pairing and physical juxtaposition of homologous chromosomes is created during meiotic prophase. Homologous chromosome pairing begins when the chromosome arms begin to pair from the clustered telomeres and ends when synaptonemal complex or linear element assembly is complete.
Identifier: GO:0007129
Parent terms: is a chromosome organization involved in meiotic cell cycle; part of homologous chromosome segregation
Child terms with annotated genes: synaptonemal complex assembly (19); chiasma assembly (5)
